Set: GOBP_LNCRNA_MEDIATED_POST_TRANSCRIPTIONAL_GENE_SILENCING
Species: Homo sapiens
Database: MSigDB 2026.2.Hs, GO biological process
Description: lncRNA-mediated post-transcriptional gene silencing
Exact source: GO:0000512

Members (9):
DNM3OS, ELAVL1, HOTTIP, NEAT1, OIP5-AS1, PTENP1-AS, SMAD5-AS1, STAU1, TUSC8
